Signature: Prostate_Hooi06_65genes_2FoldChange
Species: Homo sapiens
Database: GeneSigDB
Description: Supplementary Table 1. Genes present 2 fold expression changes by ST7-1a expression in PC-3 cells
Tissue: Prostate
Study organism: Human
Platform: affy_U133Plus2
Source paper: PMID 16474848, SuppTable11

Genes (254):
LPXN, NEXN, METTL21A, FMNL2, AL928654.7, MAD1L1, PPP1R35, KCTD15, TAF15, FOXP1, UBR2, SNAI2, VWA5A, FAM131B, LURAP1L, NFATC2, MAGEA3, LRP8, ZBED8L, USP12, DNAH5, RBPMS, LAMB3, AKR1C3, NAA25,
TSPAN31, MYO6, TM4SF1, PCSK1N, ENDOD1, PODXL, SPRY4, C5orf15, NEBL, GPD2, TRIP6, RBMS1, DENND1B, STON1, GLIPR1, SLC35G1, ITPR1, NOG, IL17D, MEST, NDRG1, RAP2A, CERT1, FUBP1, MRPS25,
MMP1, ID2, IL31RA, IL32, ARHGAP26, TP53INP1, KLHL29, ZNF616, TBL1X, ZFP64, ISOC2, LY6E, FUT8, NLN, GXYLT2, GPR160, ZNF292, RP11-112J3.16, VIM, CDA, HPGD, ASNS, SLC27A2, NFKBIZ, NNMT,
AC135983.2, PLA2G7, CEP295, MMP13, SRGAP3, CCSER2, MMP10, IL15, MBTD1, GPR87, TSPAN8, ADAMTS6, GALNT7, PPP1R3B, TLCD4, SLC22A23, SLC14A1, ENO2, SYT17, KAT6B, PRDM10, APOBEC3G, EXOC6, PPFIA4, EPHB3,
SRP54, SERPINE1, MED13L, RBP7, IL7R, ANKRD36B, KDR, SOS2, ARHGAP18, RP11-405O10.2, JAG1, PPP2R5E, PRR5, TET1, MCTP2, ARF3, CDH11, STK17B, CAT, MGAT5, KRTAP2-3, TMEM45A, FN1, AC093799.1, ITGB8,
RP11-543D5.3, PFKFB4, ZDHHC13, CFAP96, RESF1, EVA1A, TNPO3, SPARC, PCGF5, CDH12, STRIP2, TMEM168, TPM4, PHTF1, PI3, RBP4, PTPN12, WNK3, FHL1, CEMIP, OGFRL1, PTK2, CDC50B, ACACB, ANKRD11,
TMTC1, ARID2, PDAP1, RP11-413E6.8, ALK, FGF5, JCAD, CLIP1, DEPP1, COL1A1, CYP2U1, BAMBI, ARIH1, ROBO1, IREB2, CSGALNACT1, ACSL3, ID3, ITSN1, TRIB2, IL6ST, RGMB, CXCL16, PDK1, BBX,
IGFBP5, SOX30, CLCN4, CCNG2, OBSL1, INPP4B, NECTIN3, CCNI, PPL, ANK3, PEG10, MLLT3, LRWD1, DHRS3, MAP3K14, NAPEPLD, CNTNAP3B, CREB3L1, RPS27, DHRS2, RNF24, ADGRG6, TGFA, CCDC141, MCAM,
ARMH4, PAK6, PGAP1, RFWD3, SYT1, KLHDC10, TBC1D8B, WSB1, CALB1, PDLIM4, PER1, LINC00472, ANXA3, RNASE4, CADPS2, RUNX2, C5, ANGPTL4, TTN, TCF7L2, RP11-305M3.3, TCN1, PRKRA, RIN2, CPLX1,
DPYD, MBNL1, PLEKHA5, ZBTB47, RP11-642D21.1, PHEX, FNBP4, UGCG, PIAS2, ATF3, WASL, TNKS2, MSANTD2, ZNF385D, RCL1, CXCR4, LHX6, MCOLN3, ATRX, FLNC, LRRFIP2, RPL10A, ZNF395, C2CD4A, CHCHD3,
CCDC150, PAK3, AHCYL2, TENT5C
